Disease: succinic semialdehyde dehydrogenase deficiency
Species: Homo sapiens
Database: DisGeNET, all sources
UMLS: C0268631
Class: Disease or Syndrome

Score 0.3 or more (2):
ALDH5A1, ALDH1B1

Score 0.1 to 0.3 (1):
- GPLD1 (glycosylphosphatidylinositol specific phospholipase D1)

Score below 0.1, mostly text-mined (4):
FBN1 GABBR1 SKI ADHFE1
